# regulation of angiotensin-activated signaling pathway

Organism: Mus musculus
Source: Gene Ontology annotations
Aspect: biological process
Evidence codes: IEA electronic annotation; IMP mutant phenotype; ISO sequence orthology

Any process that modulates the frequency, rate or extent of the angiotensin-activated signaling pathway.

Genes annotated directly (2):
- Rock1 (Rho-associated coiled-coil containing protein kinase 1): involved in, IEA; ISO
- Rock2 (Rho-associated coiled-coil containing protein kinase 2): involved in, IMP (occurs in fibroblast of cardiac tissue) PMID:28679962

Further genes annotated to more specific terms (3):
Prkca, Ppp3ca, Agt

Identifier: GO:0110061
Parent terms: is a regulation of G protein-coupled receptor signaling pathway
Regulates: regulates angiotensin-activated signaling pathway
Child terms with annotated genes: negative regulation of angiotensin-activated signaling pathway (1); positive regulation of angiotensin-activated signaling pathway (3)
